Organism: Mus musculus
Source: miEAA, GO Annotations indirect mature

microRNAs (11):
mmu-miR-324-3p, mmu-miR-9-5p, mmu-miR-340-5p, mmu-miR-541-5p, mmu-miR-17-5p, mmu-miR-24-3p, mmu-miR-149-5p, mmu-miR-136-5p, mmu-miR-124-3p, mmu-miR-15a-5p, mmu-miR-181a-5p

microRNA set: regulation of intracellular transport (GO:0032386)
